Gene list: TG(18:0/20:2n6/22:2(13Z,16Z))
Species: Homo sapiens
Database: Harmonizome dataset HMDB Metabolites of Enzymes
Link: http://www.hmdb.ca/metabolites/HMDB45144
Set type: metabolite
Association: protein-metabolite associations by manual literature curation
Measurement: association by literature curation

Genes (34):
LIPE, CPT1B, PNPLA4, MTTP, LIPF, DGAT1, LIPC, APOE, DGAT2, APOA5, MOGAT2, CEL, LIPG, CETP, LIPA, LPL, SLC27A1, MOGAT3, PLB1, PNLIP, MOGAT1, APOC3, PNPLA3, APOA4, APOA1,
MGLL, APOB, PNLIPRP2, PNLIPRP1, P4HB, CPT2, CD36, CES1, CPT1A
